# neuropeptide Y receptor binding

Organism: Caenorhabditis elegans
Source: Gene Ontology annotations
Aspect: molecular function
Evidence codes: IC inferred by curator; IDA direct assay

Binding to a neuropeptide Y receptor.

Genes annotated directly (2):
- flp-18 (SVPGVLRF-amide 3): enables, IC PMID:14555955
- flp-21 (GLGPRPLRF-amide): enables, IDA PMID:12821653; IC PMID:14555955

Identifier: GO:0031841
Synonyms: NPY receptor binding
Parent terms: is a neuropeptide receptor binding
